Organism: Mus musculus
Source: Enrichr library Allen Brain Atlas
Set type: genes expressed above or below the brain average in a brain structure
Resource: http://www.brain-map.org/

Up-regulated or higher (301):
Abcb10, Abcc4, Actn2, Adap2, Adh4, Adra2b, Agmo, Ahnak, Aloxe3, Amhr2, Anxa10, Atf7, Atp5mc1, Bcar3, Bpifb6, C15ORF27, C19ORF18, C1ORF106, C2cd4c, C2ORF61, C2ORF73, C3ORF30, C9ORF9, Cabyr, Cacna2d4,
CCDC169-SOHLH2, Ccdc17, Ccdc51, Ccl25, Ccr2, Cd300lf, Cd3d, Cd69, Cdh19, Cdh5, Cdk15, Cecr2, Chlsn, Cidea, Ciita, Clec4a2, Clp1, Cnmd, Cnot6, Col1a1, Col1a2, Colec10, Cop1, Csf2ra, Cxcl5,
CXORF23, CXORF66, Cxxc1, CYP4F22, Cyp7b1, Cysltr2, DEFB116, Dennd4c, Dnajc5b, Dnajc5g, Dpy19l2, Dsg4, Dsp, Dydc1, Efemp1, Elmo3, Elp1, Enpp1, Epha7, Ephx3, Fam151b, Fam169a, Fam174a, Fcgr2b, Fcgrt,
Fcrl1, Fgf16, Foxd4, Foxr1, Fpr2, Fyco1, Fzd6, Gabrr1, Gc, Gdf15, Gdf5, Gfap, Ggn, Gjb6, Glis3, Gnat2, Gpc4, Gpr141, Gpr161, Gpr179, Gpr55, Gys2, H2az2, Haus6, Heca,
Hephl1, Hpf1, Hs3st3a1, Htr4, Hunk, Icam1, Id1, Ifitm3, Igbp1, Igfals, Il13ra2, Il20, Il36a, Inhbe, Iqcf5, Irag1, Izumo1, Kif6, Klrg2, Kntc1, Kremen2, Lcn2, Lct, Lgals4, Lgi4,
Loxl2, Lpxn, Lrrc18, Lrrc69, Lsm5, Lyst, Lyz1, Mad1l1, Mcm6, Mfsd1, Mlycd, Mmp14, Mpl, Mrc1, Mrgprd, Ms4a3, Ms4a8a, Msr1, Mustn1, Mycbp, Myf5, Myl9, Myoc, Myom1, Mzt1,
Ndst3, Nek8, Neurod4, Nfkb2, Nid1, Nlrc5, Nlrp9b, Nr0b1, Nr3c2, Nrp1, Nsun7, Nudt13, Odam, Oplah, Id3, OR3A3, Or4n5, Or56a4, Or6n1, OR7C2, OR8H1, Or9a2, Osr2, Otx2, Ovch2,
Palld, Papln, Pax3, Pdcd1lg2, Pde6c, Pef1, Pigl, Pikfyve, Pkhd1, Pkib, Polg2, Ppara, Prdm5, Prox1, Prps1l1, Prss45, Ptchd3, Ramp1, Rasl10a, Rbp3, Rbpms, Reg4, Rfx6, Rhbg, Rhcg,
Riiad1, Rln3, Rnase11, Rnase9, Rnf111, Rpl27, Rptn, Rras2, Rs1, Rsad2, Rsbn1l, Rsph14, Rwdd3, Rxfp1, SAA2-SAA4, Selenbp1, Serpinf2, Sh2d6, Sla2, Slc10a2, Slc13a4, Slc14a2, Slc17a4, Slc22a6, Slc24a1,
Slc25a29, Slc25a41, Slc25a43, Slc26a1, Slc2a2, Slc33a2, Slc5a12, Slc5a8, Slc67a1, Slc6a12, Slc6a13, Slc6a18, Slc6a20b, Slc7a11, SLCO1B3, Smc2, Sox14, Spdef, Spink8, Spint4, Spopl, Srd5a1, St18, Stab1, Taar5,
Tacr2, Tanc1, Tbc1d21, Tbx22, Tdo2, Tdrd5, Tekt4, Tex11, Tgfb1, Thbs1, Tlcd2, Tmc1, Tmc7, Tmem160, Tmem200a, Tmem54, Tmprss7, Tmtc4, Tnfaip2, Tnfrsf14, Tpd52l1, Tph1, Trim21, Trim55, Ttc4,
Ttll10, Txndc8, Uaca, Ubqln2, Ugt2a1, Unc13d, Unc45b, Vamp5, Vezf1, VN1R4, Vwf, Wfdc8, Wwtr1, Zbtb10, Zbtb20, Zdhhc11, Zfp260, Zfp37, Zfp467, Zfp689, Zfpm2, Zhx1, Zkscan17, ZNF226, ZNF558,
ZNF726

Down-regulated or lower (300):
Abcd4, Abhd2, Acads, Acot8, Actn4, Adam11, Adm, Adrm1, Akap6, Aldh1l2, Alkbh1, Alpk2, Apbb2, Apom, Arf6, Arhgdia, Arhgdig, Arhgef12, Arl5a, Ascc2, Atg16l2, Rad54l, Aurkb, B3gnt8, Bace2,
Bag2, Bahcc1, Bbox1, Bcl7c, Bid, Birc2, C10ORF11, C16ORF92, C17ORF70, C19ORF47, C1ORF116, C20ORF194, C4ORF50, Cacng4, Cacng5, Caskin1, Ccdc137, Ccdc83, Ccl22, Ccrl2, Cd1d1, Cd320, Cd8b1, Cda, Cdc34,
Cdca7, Cdk5, Cfap263, Cfap68, Chst10, Clcn6, Cltb, Cnot1, Cnr2, Col24a1, Col2a1, Comtd1, Coq8b, Cpne2, Crls1, Crybb1, Csdc2, Cxcl16, D2hgdh, Dbnl, Deptor, Dera, Dhcr7, Dlk1, Dlx1,
Crp, Dnaja4, Dnajb4, Drc10, Efna5, Eif4a3, Eif6, Enox2, Ensa, Entpd1, Epm2a, Evi2b, Fabp5, Fads3, Fam149b, Fam162a, Fam20c, Fbp2, Fbxo10, Fdft1, Fdps, Fgl1, Foxd3, Frmpd1, Fuca2,
Galnt11, Galnt4, Gask1a, Gfi1b, Gls, Gng11, Gnmt, Golga4, Grin3b, Gtf2h2, Hacd1, Haus8, Ppox, Hdac6, Hlcs, Hmx3, Hpcal1, Hpgds, Hrh4, Ikbkb, Ikzf3, Impa2, Ipo13, Isg15, Itga3,
Itgb1bp1, Jam2, Jaml, Katnal2, Kcnk13, Kdg4, Kif23, Kif3a, Krtcap2, L2hgdh, Lcmt1, Ldhd, Leo1, Lgals8, Lias, Lig1, Lmo7, Lmx1b, LOC102288414, Lrrc8a, Macrod2, Magel2, Map3k11, Marco, Mcrs1,
Med4, Mef2b, Mep1a, Mesd, Mest, Mid1, Mlf1, Mlxipl, Mmp15, Mgat2, Mrpl32, Mrps12, Mrps18b, Mrps23, Mrps28, MS4A6A, Pip, Muc13, Mvd, Myh14, Mylpf, Napepld, Ncapg, Ndufaf1, Negr1,
Nfil3, Nfkbie, Nr2f6, Nsdhl, Nsun5, Nuak1, Nucb1, Nudt6, Nxph4, Oaz2, Odf2l, Os9, Osgin1, Otol1, P4ha2, Pafah2, Paics, Panx1, Pcdh17, Pcmtd1, Pctp, Pcyt1b, Pdgfa, Peli3, Pex5,
Pfkfb3, Plbd1, Pnpla2, Pold2, Polr3c, Ppcs, Ppp1r3g, Prkca, Prkch, Prkcsh, Psmb6, Psmd12, Ptgr2, Rabl2, Radil, Retreg1, Rfxank, Rgs11, Rhebl1, Riox2, Rnf115, Rnf222, Rnpepl1, Rps12, Rtl5,
Saa1, Sack1h, Sbsn, Sc5d, Scn4a, Scpep1, Sema3a, Sf3a1, Sfrp2, Sh3bgrl3, Sh3bp5l, Slamf7, Slbp, Slc26a8, Slc41a3, Slc44a2, Slc45a2, Slc5a1, Slco1c1, Slco5a1, Smg1, Snrnp25, Snrnp27, Snrpd2, Snx8,
Spryd4, Srbd1, Srxn1, Ssr4, Stn1, Stx17, Syt4, Sytl5, Tbrg4, Tbxas1, Terf1, Tfcp2, Tfpt, Thoc3, Timm50, Tipin, Tmcc2, Tmem184b, Tmem218, Tmem245, Tmem35a, Tmem45b, Tmlhe, Tnfrsf8, Lcp1,
Tpbg, Trappc2l, Trim24, Trim27, Ttll12, Txn1, Ube2a, Ube2f, Ugt2b5, Upp2, Uso1, Usp16, Vat1, Vkorc1l1, Vps72, Wdr18, Wee2, Wnt4, Wnt7a, Yap1, Ybx2, Yeats2, Zfp410, Zfp750, Znrd2

Gene set: superficial layers of TG
